Organism: Gallus gallus
Source: miEAA, miRBase Chromosomes precursor

microRNAs (1):
gga-mir-12266-1

microRNA set: AADN04008741.1
